GO term: IgM B cell receptor complex
Species: Gallus gallus
Database: Gene Ontology annotations
Description: An IgM immunoglobulin complex that is present in the plasma membrane of B cells and is composed of two identical immunoglobulin heavy chains of the IgM isotype and two identical immunoglobulin light chains and a signaling subunit, a heterodimer of the Ig-alpha and Ig-beta proteins.
Identifier: GO:0071755
Parent terms: is a B cell receptor complex; is a IgM immunoglobulin complex
Aspect: cellular component
Evidence codes: IEA electronic annotation

Genes annotated directly (1):
- CD79B (CD79b molecule): part of, IEA
